GO term: L-homoserine transmembrane transporter activity
Species: Pseudomonas aeruginosa PAO1
Database: Gene Ontology annotations
Description: Enables the transfer of homoserine from one side of a membrane to the other. Homoserine is alpha-amino-gamma-hydroxybutyric acid, an intermediate in the biosynthesis of cystathionine, threonine and methionine.
Identifier: GO:0042970
Parent terms: is a neutral L-amino acid transmembrane transporter activity; is a L-amino acid transmembrane transporter activity
Aspect: molecular function
Evidence codes: IBA biological aspect of ancestor

Genes annotated directly (1):
- PA5249 (hypothetical protein): enables, IBA
